Notch receptor processing, ligand-dependent
Gallus gallus, Gene Ontology annotations

The proteolytic cleavages to the Notch protein that occur as a result of ligand binding. Ligand binding at the cell surface exposes an otherwise inaccessible cleavage site in the extracellular portion of Notch, which when cleaved releases a membrane-tethered form of the Notch intracellular domain. Subsequent cleavage within the transmembrane domain then leads to the release of the soluble Notch intracellular domain (NICD).

Identifier: GO:0035333
Parent terms: is a membrane protein intracellular domain proteolysis; part of Notch signaling pathway; part of Notch receptor processing
Aspect: biological process
Evidence codes: IEA electronic annotation; ISS sequence or structural similarity

Genes annotated directly (1):
- PSEN2 (presenilin 2): involved in, IEA; ISS
